Gene list: Peroxisome biogenesis disorders
Species: Homo sapiens
Database: Enrichr library Rare Diseases AutoRIF ARCHS4 Predictions
Set type: genes associated with a disease
Resource: https://amp.pharm.mssm.edu/geneshot/

Genes (200):
A1CF, AADAC, ABCA2, ABCG8, ABHD12, ACADVL, ACAP3, ACO1, ACO2, ACOX1, ACP2, ACSM5, ACSS2, ADAM15, ADIPOR2, AGAP3, AGT, AKT1S1, ALB, ALDH2, ALDH3A2, ALDH4A1, AMBP, AMDHD2, ANAPC2,
ANGPTL3, AP1B1, AP1S1, APH1A, APOC1, APOC4-APOC2, APOH, ARF3, ARHGEF10L, ARHGEF11, ARHGEF16, ASS1, ATRN, ATXN7L3, BAAT, BAG6, BCL2L2, BLTP2, BOK, BSG, C1orf115, CAPNS1, CBR1, CDC42BPB, CDK18,
CENPB, CERS2, CHMP4B, CLPTM1, CLUH, COBL, CPB2, CPTP, CRAT, CRYL1, CTNNA1, CYFIP1, CYP27A1, CYP2C18, CYP2C9, CYP2J2, CYP4F2, DAG1, DNAJB2, DNAJC5, DVL1, EIF4H, ENTPD5, ENTPD6, EPHX1,
ESRRA, F2, FAM168B, GAA, GANAB, GATM, GJB1, GLUD1, GPR107, GPR37, GPT, GRINA, GSR, HADHA, HAO1, HDLBP, HECTD3, HPR, IGSF8, INF2, INTS1, ISOC2, ITPK1, KHK, KIAA2013,
KIF1C, KNG1, LAMP1, LDHD, LONP1, LRP5, LSS, MAN1B1, MAOB, MAP7, MAT1A, MFN2, MGAT4B, MINK1, MOGS, MST1, MTARC2, MTSS2, MXD4, MYRF, NACC2, NAGLU, NELFB, NFE2L1, NOMO1,
NOP9, NR1H4, NR1I2, NUCB1, OGDH, ORM2, OSBP, OSGIN1, OTC, P4HB, PAH, PC, PCK2, PCYT2, PEPD, PLEKHM2, PLXNB3, POR, PPP6R2, PRPF19, PSMD3, PTPA, RAB5C, RAP1GAP, REEP6,
REPIN1, RETSAT, RNF187, RNF40, RTKN, RUSF1, RXRA, SBF1, SCAF1, SCARB2, SDF4, SEC16B, SELENOP, SENP3, SEPHS2, SERPINA4, SERPINC1, SH3GLB2, SLC25A10, SLC27A4, SLC28A1, SLC2A2, SLC38A3, SLC39A14, SLC39A7,
SLC4A2, SLC66A2, SLCO1B1, SMG5, SORT1, SPR, STBD1, SURF4, TAOK2, TBC1D9B, TEF, TF, TJP2, TMEM129, TMEM63B, TMT1A, TOLLIP, TPRG1L, UPF1, USF2, USP19, USP5, WDR81, ZC3H7B, ZER1
